KEGG_LINOLEIC_ACID_METABOLISM
Homo sapiens, MSigDB 2026.2.Hs, KEGG legacy pathways

Linoleic acid metabolism

Exact source: hsa00591

Members (29):
PLA2G12B CYP2C19 PLA2G2F CYP2C8 CYP2C18 CYP3A5 PLA2G4E CYP2J2 JMJD7-PLA2G4B CYP3A43 CYP3A4 PLA2G3 PLA2G10 PLA2G4B PLA2G2A PLA2G5 CYP2E1 PLA2G12A PLA2G1B CYP2C9 PLA2G2D ALOX15 CYP3A7 PLA2G4A PLA2G2C
AKR1B10 PLA2G2E PLA2G6 CYP1A2
